SLC14A1 (Homo sapiens): relations recorded in curated interaction databases

SLC14A1 interacts with ATP11C (BioGRID) [PMID 33961781]; ATP2B4 (IntAct) [PMID 23219802]; ATP6AP1 (BioGRID) [PMID 33961781]; ATP6AP2 (BioGRID) [PMID 33961781]; ATP6V0A1 (BioGRID) [PMID 33961781]; ATP6V0A2 (BioGRID) [PMID 33961781]; ATP6V0C (BioGRID) [PMID 33961781]; ATP6V0D1 (BioGRID) [PMID 33961781]; ATP6V0D2 (BioGRID) [PMID 33961781]; ATP6V1F (BioGRID) [PMID 33961781]; BCAM (IntAct) [PMID 23219802]; BCL7B (BioGRID) [PMID 33961781]; BTN2A2 (IntAct/BioGRID) [PMID 32296183]; C1GALT1 (BioGRID) [PMID 32296183]; CD47 (IntAct) [PMID 23219802]; CFTR (IntAct) [PMID 35156780]; CYBRD1 (BioGRID) [PMID 33961781]; EPB42 (IntAct) [PMID 23219802]; FIS1 (IntAct/BioGRID) [PMID 32296183]; FLOT1 (IntAct/BioGRID) [PMID 23219802, 33961781]; FLOT2 (IntAct/BioGRID) [PMID 23219802, 33961781]; GIMAP1 (IntAct/BioGRID) [PMID 32296183]; ICAM4 (IntAct) [PMID 23219802]; KEL (IntAct) [PMID 23219802]; LGALS3 (BioGRID) [PMID 33961781].
SLC14A1 interacts with MIP (IntAct/BioGRID) [PMID 32296183]; RTP2 (IntAct/BioGRID) [PMID 32296183]; SCRIB (IntAct) [PMID 29144123, 30126976]; SLC29A1 (IntAct) [PMID 23219802]; SLC2A1 (IntAct) [PMID 23219802]; SLC40A1 (IntAct) [PMID 23219802]; SLC4A1 (IntAct) [PMID 23219802]; SNORC (IntAct/BioGRID) [PMID 32296183]; SPTA1 (IntAct) [PMID 23219802]; SPTB (IntAct) [PMID 23219802]; SRC (BioGRID) [PMID 33961781]; STOM (IntAct/BioGRID) [PMID 23219802, 33961781]; STRIT1 (IntAct) [PMID 32296183]; THSD7B (IntAct/BioGRID) [PMID 32296183]; TMEM63B (BioGRID) [PMID 33961781]; TMEM97 (IntAct/BioGRID) [PMID 32296183]; TMIE (BioGRID) [PMID 32296183]; UBB (BioGRID) [PMID 33961781]; VAMP2 (BioGRID) [PMID 33961781]; YES1 (BioGRID) [PMID 33961781].